Organism: Mus musculus
Source: Gene Ontology annotations
Aspect: biological process
Evidence codes: IMP mutant phenotype

Genes annotated directly (1):
- Asah1 (N-acylsphingosine amidohydrolase 1): involved in, IMP PMID:10974027

Further genes annotated to more specific terms (30):
- Adprs (ADP-ribosylserine hydrolase)
- Zbp1 (Z-DNA binding protein 1)
- Casp8 (caspase 8)
- Cav1 (caveolin 1, caveolae protein)
- Ybx3 (Y box protein 3)
- Birc3 (baculoviral IAP repeat-containing 3)
- Ripk3 (receptor-interacting serine-threonine kinase 3)
- Aifm1 (apoptosis-inducing factor, mitochondrion-associated 1)
- Mutyh (mutY DNA glycosylase)
- Rbck1 (RanBP-type and C3HC4-type zinc finger containing 1)
- Peli1 (pellino 1)
- Cflar (CASP8 and FADD-like apoptosis regulator)
- Ripk1 (receptor (TNFRSF)-interacting serine-threonine kinase 1)
- Bok (BCL2-related ovarian killer)
- Birc2 (baculoviral IAP repeat-containing 2)
- Nol3 (nucleolar protein 3 (apoptosis repressor with CARD domain))
- Parp1 (poly (ADP-ribose) polymerase family, member 1)
- Trp53 (transformation related protein 53)
- Fadd (Fas associated via death domain)
- Map3k7 (mitogen-activated protein kinase kinase kinase 7)
- Nupr1 (nuclear protein transcription regulator 1)
- Casp6 (caspase 6)
- Rnf31 (ring finger protein 31)
- Slc25a4 (solute carrier family 25 (mitochondrial carrier, adenine nucleotide translocator), member 4)
- Tspo (translocator protein)
- Fzd9 (frizzled class receptor 9)
- Casp2 (caspase 2)
- Spata2 (spermatogenesis associated 2)
- Cyld (CYLD lysine 63 deubiquitinase)
- Atg7 (autophagy related 7)

GO term: regulation of programmed necrotic cell death
Any process that modulates the frequency, rate or extent of programmed necrotic cell death.
Identifier: GO:0062098
Parent terms: is a regulation of programmed cell death
Regulates: regulates programmed necrotic cell death
Child terms with annotated genes: regulation of necroptotic process (25); negative regulation of programmed necrotic cell death (21); positive regulation of programmed necrotic cell death (8)
